microRNA set: GGT6
Species: Homo sapiens
Database: miEAA, miRTarBase mature

microRNAs (4):
hsa-miR-500a-5p, hsa-miR-501-5p, hsa-miR-605-5p, hsa-miR-7702
